Organism: Rattus norvegicus
Source: TransmiR v3, ChIP-seq

Level 1: binding at a predicted promoter (1):
rno-mir-632

Level 2: binding at a promoter supported by high-throughput data (6):
- rno-let-7g
- rno-mir-1843b
- rno-mir-297
- rno-mir-3541
- rno-mir-423
- rno-mir-7a-1

Transcription factor: Kdm1a (lysine demethylase 1A)
